# MP_ORGANIC_ACIDURIA

Organism: Mus musculus
Source: MSigDB 2026.2.Mm, Mammalian Phenotype Ontology

increased excretion of non-amino organic acids in urine

Members (10):
Mmut, Adck2, Slc52a3, Grhpr, Acads, Slc1a1, Gcdh, Sod2, Acadl, Agxt

Exact source: MP:0030612
